ZNF560 (zinc finger protein 560)
Homo sapiens, ChEA3 tissue library, other lower GI

Content: genes co-expressed with the factor in samples of this tissue

Co-expressed genes (300):
TXNDC2, RP11-374M1.9, RXFP2, RP11-474C8.5, ADH5P3, OR8L1P, RP3-486D24.1, RP11-114G11.3, NXT1P1, RP13-140E4.1, FBXO47, RP11-382B18.6, RPL30P5, UBE3AP2, RP11-507K13.6, RPL7AP23, RP11-482L11.1, RP3-507I15.1, RP11-498E11.2, RP11-757C15.4, RP11-129O7.2, DUX4L37, RP11-1174L13.2, RP13-347D8.7, CRIPTOP6,
RPL21P104, TMPRSS7, RP11-549L6.2, RP11-51L5.1, RP11-56B16.1, GAPDHP25, ACTL11P, AC000089.3, RPL19P20, AC007365.4, NLRP7, ZNF402P, EIF1P3, PHB1P1, UBA52P8, RP11-669B18.1, RP3-388M5.8, AC069368.3, RP11-747H12.7, CH17-13I23.1, RPS7P10, DNM1P34, CTD-2158P22.4, RP11-451F14.1, CTD-2290C23.1,
CTD-3236F5.1, RPS6P21, RP11-1046B16.1, RP11-345K20.2, ZBTB12BP, TRIM49D2, RP4-713B5.2, RPL13P, RP11-137J7.3, RP11-428L21.2, RP11-356M20.2, CXADRP3, RPL10AP5, RP11-15B17.2, CRYGN, RP11-15J10.1, RP11-613M5.1, RPL7P31, RPS2P45, BTF3P7, GRK6P1, RP11-481E4.1, RP5-1142J19.2, PABPC1P3, RP11-681L4.2,
RP11-416L21.2, RP11-213G2.5, RP11-713H12.1, CCND3P1, KCNK17, RP11-513D4.1, AC092641.2, FKBP1C, CALHM1, RPL5P11, MTND5P13, HNRNPABP1, RP11-62E14.2, GABRD, ADAM23, RPS27AP2, PCDHGA1, EFL1P1, RPL34P6, PRDM8, LOC100421166, INAFM1, RPS6P2, NIPAL4, RBFOX1,
AJAP1, CTC-448F2.3, B4GALNT1, RP11-1166P10.1, MAGEE1, ATP6V1G2, OR1F2P, IL12A, GAPDHP42, DYRK3, RPS3AP4, CH507-9B2.4, C2orf76, CALD1, LRRC32, CH17-124M20.1, KRT34, CITED2, PDCD1LG2, SYT11, SHANK1, RP11-7F17.1, RP11-359H3.1, FAM74A4, LOX,
MARCHF4, RPL17P45, CALHM2, RPL18P13, FAM124A, AF001550.9, AC068533.7, COXFA4L2, PPIAP2, ASS1P2, ULBP2, AC007041.2, FAM167A, RPL6P2, RND3, IL20, AC138649.1, TBL1X, TSLIG3A, NT5E, RAI14, NPTX2, RPS7P14, EDA2R, OSTM1,
VGF, NETO1, RPL21P12, OR51E1, RTN4RL2, RNF212, ADAMTS18, PIPSL, CDH26, GABRA5, HS3ST3A1, SC22CB-1E7.1, FAM43A, AXL, FAM180A, GLIPR1L2, FOLR3, PDGFRB, REN, PCDHGA4, AC003080.4, MRAS, AC004951.5, CTD-2319I12.9, EHD3,
RSU1, STC2, RAB23, IKBIP, SERPINI1, NXPH4, RPL7AP58, CLMP, SERTAD4BP, GJA3, UACA, C20orf202, ANTXR1, RP11-407A16.1, ALDH1L2, COX6A2, AC013404.1, RP4-756H11.5, TMOD4, FAM133A, FAM219A, RP11-696L21.2, ELOVL4, RP11-458I7.1, IMPDH1P10,
DGKI, SRGAP2C, IGSF10, RP11-9D8.1, PPP1R12BP1, PCDHB7, F2R, LPCAT2, DRAM1, PCMTD1P2, PXK, LZTS1, SEPTIN11, AIDA, CNNM1, CTD-2186M15.1, BICC1, AC110615.1, PCDHGA2, TRBVB, ULBP1, SLC16A2, RPL23AP59, PLPPR4, PSG10P,
RPL36AP48, MINAR1, SPOCD1, AC113618.2, PLBD2, NR2F2, LAMA1, KRTAP20-2, APBB1IP, RBPJ, BAG2, RP11-730A19.9, TMTC1, DIRC1, CACNG7, TIMP2, LATS2, MARCKS, HTR1B, GABBR2, ACTBL2, HSPA8P8, RP11-894J14.5, ARHGAP24, PRRX1,
MAP1LC3B, HSPB6, CUL4B, BACE1, SEPTIN4, DCLK2, TPRKBP2, PCDHGA11, PCDHGB5, CDK2AP1, CYB561A3, RP11-606M12.1, CCDC152, PCDHGA7, MAP1A, CADM4, CTD-2235C13.1, RAB31, RPL5P3, LOXL3, DZIP1, SH3PXD2B, CDKN2A, CCNI2, KRT33B,
RP11-32B5.1, OXTR, PLAT, FOXRED2, STX2, FADS1, RPL7AP73, EEA1, NALF1, GLYATL1P2, ZNF281, KCNU1, FAM131C, C5orf63, LRCH2, MOSPD1, FOXJ2, AHNAK2, PPM1AP1, APH1B, MTMR2, SNAI2, CREB3L2, CDH13, DCSTAMP
